# endosome

Organism: Sus scrofa
Source: Gene Ontology annotations
Aspect: cellular component
Further genes annotated only to more specific terms: 513
Evidence codes: IBA biological aspect of ancestor; IEA electronic annotation; ISS sequence or structural similarity

A vacuole to which materials ingested by endocytosis are delivered.

Genes annotated directly (8):
- VPS35L (VPS35 endosomal protein sorting factor like): located in, IEA | is active in, IBA
- CHMP4A (charged multivesicular body protein 4A): colocalizes with, IEA
- ANXA2 (annexin A2): located in, ISS
- UBXN6 (UBX domain protein 6): part of, IEA
- SPAST (spastin): colocalizes with, IEA; ISS | located in, IEA
- CHMP2B (charged multivesicular body protein 2B): colocalizes with, IEA
- CAV1 (caveolin 1): located in, ISS
- EXPH5 (exophilin 5): is active in, IBA | located in, ISS; IEA

Genes annotated directly: located in, IEA (137):
CALCRL SLC2A4 UBR4 ECE1 TLR8 BECN1 TMEM106B EHBP1 RAB21 USP8 APP LPAR1 STX7 SNX1 NTRK1 TNK2 ABCB6 TMEM184A LRP2 STX4 RPS6KC1 FYN ATP7A BIN1 BDKRB2
RNF13 M6PR SLC9A6 CDK2 KDR ACE NPC1 TF CYBA SMPD1 PLD1 ABCA2 THSD1 APPL2 OSBPL1A TLR7 ATP6V0A4 OCIAD2 SNX4 LAPTM4B MIB2 TNFAIP1 AVPR1A SLC26A7 KIF16B
VPS29 CLTA VPS36 VPS35 ACKR3 AVPR2 TRIM27 GRAP2 DGKH RAB4B RNF167 SLC46A1 VAMP4 PCSK9 PDCD6 GPR135 RAB4A DGKQ GPR15 VPS28 HMGB1 ATP7B LRRK2 FLT1 BIRC6
RAB35 ARAP1 ANKRD13A FGFR4 RAB11FIP3 EHBP1L1 SYT3 KCNK1 CDH1 I3LCL5 ANKFY1 STING1 LEPROT ABCA1 TMEM192 RFTN1 DYSF IGF2R CST7 ARRDC4 RNF112 NTRK2 LAMP2 GIGYF2 VMA22
EZR LOC100622718 GP2 LOC100739840 RAB5B CBLIF ABCG4 MARCHF3 CPNE6 TFRC PPP1R1B VPS8 ZNRF2 VOPP1 NOX1 SPPL2B ARPC2 SYTL4 ATP6V0D2 RASSF9 BET1L VPS37B CREG1 WIPI1 LAMP1
DNM2 GAPVD1 YKT6 SNX17 SLA STARD3NL VAC14 VAMP8 NSG1 UBAP1 VIPAS39 FLOT2

Genes annotated directly: is active in, IBA (45):
- A0A287AQB5
- A0A287BPC4
- A0A8W4FLU3
- ATP9A (ATPase phospholipid transporting 9A)
- BACE2 (beta-secretase 2)
- C9orf72 (C9orf72-SMCR8 complex subunit)
- CLINT1 (clathrin interactor 1)
- DOP1A (DOP1 leucine zipper like protein A)
- DOP1B (DOP1 leucine zipper like protein B)
- ENTHD1 (ENTH domain containing 1)
- EPN1 (epsin 1)
- EPN3 (epsin 3)
- PACSIN1 (protein kinase C and casein kinase substrate in neurons 1)
- PACSIN2 (protein kinase C and casein kinase substrate in neurons 2)
- PACSIN3 (protein kinase C and casein kinase substrate in neurons 3)
- PDCD6IP (programmed cell death 6 interacting protein)
- PI4K2B (phosphatidylinositol 4-kinase type 2 beta)
- PIK3C3 (phosphatidylinositol 3-kinase catalytic subunit type 3)
- RAB12 (RAB12, member RAS oncogene family)
- RAB13 (RAB13, member RAS oncogene family)
- RAB17 (RAB17, member RAS oncogene family)
- RAB24 (RAB24, member RAS oncogene family)
- RAB26 (RAB26, member RAS oncogene family)
- RAB33B (RAB33B, member RAS oncogene family)
- RAB37 (RAB37, member RAS oncogene family)
- RAB3B (RAB3B, member RAS oncogene family)
- RAB3D (RAB3D, member RAS oncogene family)
- RAB40B (RAB40B, member RAS oncogene family)
- RAB40C (RAB40C, member RAS oncogene family)
- RAB5C (RAB5C, member RAS oncogene family)
- RAB8A (RAB8A, member RAS oncogene family)
- RAB8B (RAB8B, member RAS oncogene family)
- SNX32 (sorting nexin 32)
- SNX5 (sorting nexin 5)
- STAMBP (STAM binding protein)
- STAMBPL1 (STAM binding protein like 1)
- STEAP3 (STEAP3 metalloreductase)
- TOM1 (target of myb1 membrane trafficking protein)
- TOM1L2 (target of myb1 like 2 membrane trafficking protein)
- UVRAG (UV radiation resistance associated)
- VAMP7 (vesicle associated membrane protein 7)
- VPS16 (VPS16 core subunit of CORVET and HOPS complexes)
- VPS18 (VPS18 core subunit of CORVET and HOPS complexes)
- VPS26A (VPS26, retromer complex component A)
- VPS26B (VPS26 retromer complex component B)

Genes annotated directly: is active in, IBA | located in, IEA (32):
ACKR5, AP1AR, ARRDC3, ASTN1, BACE1, CLVS1, CLVS2, COMMD1, GPR61, GPR62, LRPAP1, OCIAD1, PI4K2A, PRSS16, PTPN23, RAB11FIP2, RAB3A, RABEP1, SNX10, SNX11, SNX6, STEAP1, STEAP4, TICAM2, TMEM175,
TOM1L1, UNC93B1, VPS11, VPS26C, VPS4A, VPS4B, WASHC4

Genes annotated directly: located in, IEA; ISS (4):
- OPRM1 (opioid receptor mu 1)
- LOC100521743 (cubilin-like)
- ANXA1 (annexin A1)
- TGFBR1 (transforming growth factor beta receptor 1)

Genes annotated directly: located in, ISS; IEA (6):
ARF6 FLOT1 MLC1 RAB5A RHOA TLR9

Identifier: GO:0005768
Parent terms: is a cytoplasmic vesicle; part of endomembrane system
Child terms with annotated genes: early endosome (293); late endosome (229); endosome membrane (374); endosome lumen (6); CORVET complex (5); endolysosome (13); ESCRT complex (23); pinosome (3); recycling endosome (161); tubular endosome (3); sorting endosome (3); presynaptic endosome (5); postsynaptic endosome (10); endosomal intralumenal vesicle (4); TRAPPII protein complex (6)
